Organism: Homo sapiens
Source: miEAA, NPInter mature

microRNAs (20):
- hsa-miR-495-3p
- hsa-miR-363-5p
- hsa-miR-3184-3p
- hsa-miR-5688
- hsa-miR-543
- hsa-miR-188-3p
- hsa-miR-4330
- hsa-miR-3133
- hsa-miR-92a-1-5p
- hsa-miR-25-3p
- hsa-miR-155-3p
- hsa-miR-4325
- hsa-miR-409-5p
- hsa-miR-654-3p
- hsa-miR-875-3p
- hsa-miR-92b-3p
- hsa-miR-494-3p
- hsa-miR-4308
- hsa-miR-591
- hsa-miR-367-3p

microRNA set: TRIP13
